Set: Protein Insertion Into Mitochondrial Membrane (GO:0051204)
Species: Homo sapiens
Database: Enrichr library GO Biological Process 2026
Set type: genes annotated to a Gene Ontology biological process
Resource: http://www.geneontology.org/

Genes (27):
- TIMM10B (translocase of inner mitochondrial membrane 10B)
- MOAP1 (modulator of apoptosis 1)
- TOMM70 (translocase of outer mitochondrial membrane 70)
- NDUFA13 (NADH:ubiquinone oxidoreductase subunit A13)
- MTX2 (metaxin 2)
- TOMM40 (translocase of outer mitochondrial membrane 40)
- TIMM8B (translocase of inner mitochondrial membrane 8 homolog B)
- TIMM10 (translocase of inner mitochondrial membrane 10)
- TIMM9 (translocase of inner mitochondrial membrane 9)
- TOMM20 (translocase of outer mitochondrial membrane 20)
- AGK (acylglycerol kinase)
- TOMM22 (translocase of outer mitochondrial membrane 22)
- TIMM13 (translocase of inner mitochondrial membrane 13)
- TIMM29 (translocase of inner mitochondrial membrane 29)
- TOMM5 (translocase of outer mitochondrial membrane 5)
- TIMM22 (translocase of inner mitochondrial membrane 22)
- MAIP1 (matrix AAA peptidase interacting protein 1)
- TOMM6 (translocase of outer mitochondrial membrane 6)
- TOMM7 (translocase of outer mitochondrial membrane 7)
- SAMM50 (SAMM50 sorting and assembly machinery component)
- MTCH1 (mitochondrial carrier 1)
- COX18 (cytochrome c oxidase assembly factor COX18)
- MTX3 (metaxin 3)
- MTX1 (metaxin 1)
- TIMM8A (translocase of inner mitochondrial membrane 8A)
- MTCH2 (mitochondrial carrier 2)
- ROMO1 (reactive oxygen species modulator 1)
